hsa-miR-6735-5p
Homo sapiens, DIANA-TarBase v9

Targets supported by HITS-CLIP (64):
AGT, AKAP6, ARL1, ASB13, ATL1, ATP2A2, ATP2B1, B4GALNT1, CDC42BPA, CHD5, CPNE5, DDX24, DHX15, DNAJC6, EFR3B, EMC7, ENSG00000266302, EPB41, FAM135B, FAT3, FBXO33, FRMD6, GFPT1, GPATCH8, HHIP,
IARS1, IGF2R, IMMT, JAZF1, LAMB2, LAPTM4A, MAP1B, MAP3K9, MDH1, MFSD6, MPRIP, NCOA1, NDUFB4, NRXN1, PACSIN2, PARP6, PCDH8, PEAK1, PIP4K2A, PLXNA4, QSOX1, RAPGEF5, RPL8, SCN2B, SECISBP2L,
SLC25A3, SMAD4, SNRNP200, SYBU, TANC2, TANGO2, TCEA2, TNPO3, TNR, TSEN15, USPL1, VPS13C, WAPL, ZHX2
